CCP110
Homo sapiens, miEAA, NPInter mature

microRNAs (9):
hsa-miR-15b-5p, hsa-miR-16-1-3p, hsa-miR-195-3p, hsa-miR-340-5p, hsa-miR-410-3p, hsa-miR-424-5p, hsa-miR-497-3p, hsa-miR-503-3p, hsa-miR-6835-3p
